autosomal dominant nonsyndromic deafness 77
Xenopus laevis, Alliance of Genome Resources disease annotations

An autosomal dominant nonsyndromic deafness that has material basis in heterozygous mutation in the ABCC1 gene on chromosome 16p13.11.

Identifier: DOID:0112168
Synonyms: ABCC1-RELATED CONDITION; autosomal dominant deafness 77; DFNA77; HEARING LOSS, AUTOSOMAL DOMINANT 77
Parent terms: is a autosomal dominant nonsyndromic deafness
Evidence codes: IEA electronic annotation

Associated genes (1):
- abcc1.L (ATP binding cassette subfamily C member 1 L homeolog): implicated via orthology, IEA based on ABCC1 (Hsa)
